Organism: Homo sapiens
Source: ChEA3 tissue library, lung
Content: genes co-expressed with the factor in samples of this tissue

Co-expressed genes (300):
HOXA11 SOX17 CSF3 SELE RP11-216L13.16 PITX3 RP11-474G23.1 RP11-475E11.9 CTD-2139B15.1 RP11-49P4.7 AC006486.9 AC006538.4 DDX12P OR10AE3P RP11-109L13.5 HOXD9 PANK4 VAX2 UNCX DAP3 BOLA2P1 CALR3 AC005307.3 KIF4B AURKB
GBX2 SULT4A1 AC145212.1 KLF2P3 EXOSC3 RP5-862P8.3 WDR70 OR8B9P HCG4P5 RTEL1 ZNRF2P3 ST7L TROAP CTB-60B18.22 RPS6KB2 ACKR1 H2BC13 RRP7BP WDR4 ADGRF3 KCNQ2 KHDC4 CTB-14A14.2 H2AC10P ATXN7L2
RP13-672B3.2 AF131216.1 PTCD3 PHF20 DAMA-236L13.20 ABCC11 RBM15 TCHH RIPPLY2 RPRML GARIN5A PMS2P1 RCC1 H2AC3P HAPLN2 RMND1 HOXD11 RP11-77K12.1 CDCA3 ACAD9 DHX37 LRPPRC GPHN C19orf81 AC004987.10
DDN TAF13 CHTF18 ID3 BRME1 MAP3K14 SLCO4A1 NOP2 CT62 RPS20P31 H2BC7 CRH CCR10 SRSF10 RP11-977G19.10 MECR AC141586.5 TMEM217 ANO7 KCNK15 SPHK1 SRSF2 EMG1 LCN6 TEKT4P2
DNAJA1 DDX27 RP1-313L4.4 PMS2P4 CCDC142 AJM1 KCTD13 VSIG8 USP21 FAM117A ANGPTL6 YBX3 CROCCP2 H4C3 ITFG2 CPNE1 RBM39 ARMH4 SLC10A6 LNP1 PUS7 RP1-169K13.3 CTPS1 RBM19 GAPDH
RPS21 SEMA4D WT1 XXBAC-BPG246D15.9 IGHMBP2 ZNF775 H4C16 DNAJC11 RBM14-RBM4 HJURP RP11-96L14.8 PPAN HNRNPA2B1 PEX14 SLC8A2 EZH2 MEOX1 ADRA2C PMF1-BGLAP H2AC11 NOP58 AC018712.2 AC093838.4 CLEC1A SACK1D
PDSS1 C2CD4B TPM3 RAD51AP1 UFSP1 TRMT11 ANKRD63 TFPI2 PTH2 CCDC137 H2BC15 RAD54L ADCK5 FZR1 MYBBP1A UBE2C RP11-33B1.1 SYCP2L DNAAF19 FANCA COX6A1 ZNF586 TXNL4A H3C8 THEM7P
CITED4 RP11-433B3.1 ALKBH1 RPS26P21 RP1-151B14.9 CCDC61 TGIF1 TRAIP ZNF786 RP11-1021N1.1 C1orf122 NUAK2 HSBP1P2 CCL20 ISYNA1 MAGOHB DISP3 CGAS SMG5 RP11-22B23.1 SOX3 H2BC4 SINHCAF PLA1A PRPF38B
GATA4 PRPF18 DLX2 CTNNBL1 NPY ISL2 MIIP CTC-512J12.6 RP4-756H11.4 RP11-368J21.4 USP39 METTL1 NPHP3-ACAD11 RP11-140C5.3 PHOSPHO2 PAX3 RP11-196G11.1 GJB7 SLC45A1 CCL21 FIGNL2 RP11-53M11.5 KCNC3 TEAD4 MAGOH
HOXD3 RP11-613H2.3 SPATA2L UBE2S RHEBL1 CKS1B PPAT KLF14 NPTX2 SNRNP40 RRM2 H1-10 AC019084.7 HNRNPC MMP17 RP11-446E24.4 LINC02572 SLC29A1 RP1-34B20.21 TOE1 RFC5 SCARF1 PSMD1 SPMAP2L DDX20
AC104532.2 THUMPD2 RNF121 H4C8 RPS2P41 NUP43 RRP9 MRPS30 DLL4 KCNH4 RAD1 ACTL10 RIOK1 TMEM259 RP4-682E18.1 IMP3P1 MATN1 TIGAR WRAP53 FBXL6 DBF4B CTD-2583A14.10 OTP FAM86GP RNGTT
PIBF1 NAGS AUP1 CH507-9B2.1 RP5-874C20.8 ZBTB17 CDY12P CDY13P RP11-209A2.1 POLR1E CTD-3105H18.16 RP11-262H14.5 COX7A2 YJU2B MED24 RP11-20I23.3 SRRM1 RP11-219G17.6 PUS1 MAT2A RP11-403B2.3 AL121578.7 PFDN2 RP11-464I4.1 CLNS1A

Transcription factor: TCF15 (transcription factor 15)
